# Mrps10

Organism: Mus musculus
Source: miEAA, NPInter mature

microRNAs (2):
mmu-miR-188-5p mmu-miR-370-3p
